# Mupirocin

Organism: Homo sapiens
Source: DSigDB
Evidence: PubChem bioassay activity

Targets (1):
- TDP1 (tyrosyl-DNA phosphodiesterase 1): Potency 0.6684 uM; Potency 1.0323 uM; Potency 1.0593 uM; Potency 1.4581 uM
